# STRADB (STE20 related adaptor beta)

Organism: Homo sapiens
Source: KEA3, STRING.bind library
Content: physical partners from STRING

Interacting proteins (22):
TSSK4, STK40, CAB39, PIM3, CAB39L, TRIB3, NIM1K, STK11, TSSK3, TSSK6, STRADA, HUNK, TSSK2, PRKAA2, PIM2, TRIB2, PIM1, PRKAA1, MELK, TRIB1, TSSK1B, PASK
